Phenotype: CNS surface glial cell
Species: Drosophila melanogaster
Database: FlyBase phenotype annotations (phenotypic class, or the anatomical structure affected)
Description: A glial cell that is part of (either layer of) the perineurium at the surface of the central nervous system.
Identifier: FBbt:00001252
Synonyms: CNS glial cell of perineurium; CNS surface associated glial cell
Parent terms: is a CNS glial cell; is a surface glial cell
Child terms with annotated genes: CNS subperineurial glial cell (7); adult brain surface glial cell (8)

Genes whose perturbation gives this phenotype (3):
- amn (amnesiac): amn<X8> PMID:11517334
- Nf1 (Neurofibromin 1): Nf1<P2> PMID:11517334
- poe (purity of essence): poe<1> PMID:11517334

Further genes annotated to more specific terms (15):
- Ubqn (Ubiquilin)
- so (sine oculis)
- numb (numb)
- mir-285 (mir-285 stem loop)
- Ubx (Ultrabithorax)
- abd-A (abdominal A)
- hh (hedgehog)
- mam (mastermind)
- N (Notch)
- Fak (Focal adhesion kinase)
- hkb (huckebein)
- gish (gilgamesh)
- eya (eyes absent)
- ey (eyeless)
- bnl (branchless)
